jump response
Rattus norvegicus, Gene Ontology annotations

The sudden, usually upward, movement off the ground or other surface through sudden muscular effort in the legs, following exposure to an external stimulus.

Identifier: GO:0007630
Parent terms: is a adult locomotory behavior
Aspect: biological process
Evidence codes: IMP mutant phenotype

Genes annotated directly (1):
- Nlgn2 (neuroligin 2): involved in, IMP PMID:18550748
